Hematologic Diseases
Homo sapiens, Harmonizome dataset CTD Gene-Disease Associations

Link: http://ctdbase.org/detail.go?type=disease&acc=MESH:D006402
Set type: disease
Association: gene-disease associations by manual literature curation
Measurement: association by literature curation

Genes (1295):
SLC4A1, XK, GAR1, KLF1, MTHFR, FAS, MTR, CASP3, BCL2L1, BCL2, CAT, TP53, ABCB1, ABCG2, BAX, JUN, TNF, IL6, PARP1, CDKN1A, CYP3A4, H2AX, RELA, AKT1, CASP9,
SOD2, GADD45A, CCNB1, IL1B, TNFRSF10B, CASP8, CASP7, GSTP1, ABCC1, ABCC2, VEGFA, MYC, CCND1, MAPK1, CCL2, CDKN1B, HMOX1, NFKB1, DDIT3, TNFSF10, CYP1A2, GSTM1, MGMT, CTNNB1, IL10,
ATF3, ERBB2, NFKBIA, BTG2, CHEK1, HIF1A, CCNA2, TOP2A, IL2, BBC3, IFNG, MCL1, CASP1, MAPK3, NRP1, XIAP, TYMS, VCAM1, PTGS2, FOS, NQO1, CYCS, PCNA, AR, F3,
BID, TFAP2A, CDKN2A, NOS2, CD44, ABCC3, CSF2, MAPK14, EPO, BIRC2, ALDH1A1, PPARG, MDM2, UBE2C, RRM2, CXCL8, IGFBP3, CDH1, GSK3B, CTSL, NFE2L2, BIRC5, CDK2, ATM, IGF1,
NR3C1, CYP1A1, ALB, RGS2, PLA2G4A, MMP3, CASP6, FASLG, RAD51, CEBPB, CYP2C9, TGFB1, GPX1, EGFR, ICAM1, CFLAR, TYMP, PRC1, SERPINE1, GSR, CYP2E1, MAPK8, EGR1, STAT3, CCNE1,
SPP1, CDKN1C, BRCA1, TGFB2, BAK1, MKI67, NR1I3, HSPA8, CCND2, SLC22A7, EPHX1, DKK1, HSPA5, SOD1, CLU, COL1A1, DDIT4, TNFAIP3, RB1, IL4, NR1I2, STMN1, CDK1, APAF1, TNFRSF10A,
UNG, IER3, SRXN1, IL1A, TIMP1, CITED2, ACTA2, SRGN, ISG15, INSIG1, EGF, CYP2B6, SGK1, RRM2B, PTEN, STAT1, VIM, PMAIP1, MMP2, ACHE, HMGA2, TNFSF9, GPX2, ANXA2, HSPA1A,
CYP1B1, CCNG2, MMP9, GADD45B, DIABLO, ATF5, BIRC3, MPO, TGFBR3, VCAN, DUSP4, PPP1R15A, EDNRB, IL1RN, HSPA1B, NAMPT, TAP1, CYP2C8, DUSP2, KPNA2, MMP1, NUPR1, DNAJB1, TRIM2, CXCR4,
PLAT, GDF15, PRKDC, IFIT1, SP1, ASS1, DHFR, CD14, RARB, PRNP, SPARC, S100A9, IFITM1, AKT2, TIMP2, ABCC5, GCLC, PPARD, HSPA2, BTG3, ACKR3, DUSP1, AIFM1, HSP90AA1, CYP19A1,
CP, GLUL, FASN, S100A8, TNFRSF11B, ABCC4, EDN1, POR, CEBPA, NR4A1, BUB1B, S100P, ESR1, RAF1, SCD, XAF1, VLDLR, CCNG1, NFAT5, CDKN3, SLC22A5, BCL2L11, SLC7A11, TFPI, CYP3A5,
TXNIP, CCND3, GCLM, CYP2D6, CDC6, SLC2A1, IL12B, IL15, VDR, TCF7L2, RGS16, IL18, BAD, MAP1LC3B, PPP3CA, MTHFD2, BDNF, TLR4, MXI1, SLC29A1, MBP, IL12A, GJA1, XDH, HGF,
TAGLN, FGF2, FKBP5, HRAS, ID2, BMP4, TPM1, NEDD9, C3, FDFT1, IL1R1, SLC3A2, IGF1R, ANXA4, GADD45G, IGFBP5, LMNB1, SPON1, G6PC1, CTSD, HERPUD1, FYN, COL1A2, GFRA1, CUL4A,
CASP2, TAC1, HSPB1, CDC25A, ATP2A2, BNIP3, ANKRD1, CDC20, ECH1, THBS1, HSPD1, PROCR, TUBB, LMCD1, DCN, SLC7A5, BRCA2, ABCA1, APOB, TERT, KRT19, ERCC2, FAM171A1, SERPINB2, IRS1,
PLK1, POSTN, KRT8, GHR, CCNB2, TFPI2, MAP2K1, S100A4, GPX3, RFC3, KLF4, UGT1A1, TSC22D3, MAOA, ATF2, ALDOA, XRCC5, CYP2C19, NFIB, CYLD, MCM6, CCL5, FHL2, FHL1, XBP1,
EIF2AK3, RRAS, PKP2, E2F1, HSPA4L, WNT5A, GOT1, SLC1A5, GSTM3, CYB5A, AKAP12, SLC2A3, ADCY7, RBM17, ALAS1, CXCL1, FANCG, DLC1, CTH, ABCB4, RIPK2, BIN1, CA12, SESN1, EGR2,
TJP1, MYB, EPCAM, CXCL12, ALDH2, DCT, RGS1, IFI30, CES2, CXCL10, BCL6, MAP2, S100A10, TOP2B, BCAR3, PLAU, PDGFRB, CD83, SLC1A1, BUB3, MAGED1, LAMB1, CALR, PTGS1, NBN,
MAPK9, CD55, CD68, LAMC1, ZBTB20, BLM, SKP2, CA2, SLC20A1, EPOR, GFI1, LY6E, CCL4, PTK2, TXNRD1, NPHS1, KRT18, ADM, SAT1, HADH, IFIT2, TGFA, MARCKS, PMP22, GSTM2,
TNFRSF1A, MELK, TUBA4A, FN1, UCHL1, PSAT1, MAP2K6, BORA, CDKN2C, MSH2, GSTT1, PLK4, FSHB, NGF, IL13RA1, CCN1, TPI1, GUCY1B1, P2RX7, ANXA1, SLC16A3, SRM, APP, CCAR1, SRI,
TRAF1, POLA1, TNC, CD36, COL3A1, NCOA3, DFFA, CHEK2, APOA1, LPAR1, ME1, EIF4EBP1, GEM, CKB, SOCS3, PDE4B, BECN1, GAMT, IL23A, PLK3, AREG, LRBA, FOXO1, RND1, ZFP36L1,
IKBKB, PITPNC1, RIT1, KLF13, H1-2, HBP1, NR2F2, MAP2K3, TNNI3, NUCLEOLIN, B2M, DNAJB9, ITPR1, COL6A1, MAPK10, AK4, MYBL2, HNRNPA2B1, TRIB3, LGALS1, MCM2, MSMO1, ABCA5, NAB1, FRMD4A,
CTSB, UGT2B17, DPYD, EIF5A, ATP7A, LYN, CDCA8, BCAT1, ARHGDIA, COL6A3, HMGCS1, ATF4, PHLDA3, ODC1, STAR, GPT, CPT1A, PHLDA1, CAV1, INHBA, F2R, PPARA, KCTD12, FZD5, TANK,
BLVRB, TK1, CCNE2, CASP4, AGT, CASP12, LPL, GSTA1, ZEB1, SDC1, FOXO3, ITGA5, IL6R, NES, MCM7, BSCL2, CD274, DTYMK, ALOX5AP, LBP, H4C3, PDCD5, KLF6, KITLG, MAD2L1,
IL13, GBP1, GLRX, CCL3, GSTA4, HDAC4, PIK3R1, RAD23A, EMP2, COTL1, ARF1, RANBP1, NFKB2, CHAC1, PRL, CCL20, HBEGF, MOK, OSBPL10, GZMA, FCGR2A, PDGFB, STIP1, RELB, DES,
KIF2C, ABCC6, WEE1, HSPH1, MT2A, CAMK2N1, PTPRK, OGG1, LDHA, SLC2A6, EMP1, BNIP3L, CDC25C, RAD50, COMT, DBF4, ERBB4, PLA2G2A, SPHK1, UCP1, EIF1, NAB2, CDA, MT-CO2, H2BC21,
CD9, SLC25A1, CAPN2, RARA, EPHX2, IGFBP4, TMPO, ERBB3, SORBS1, PIK3R3, KAT2B, SRC, CYBB, CHI3L1, IL33R, ARL6IP5, ANXA5, NIBAN1, LDHB, COL4A1, GATA3, NPPB, TLR2, TP53I3, PALLD,
SESN2, ASNS, RBP1, GRN, NUSAP1, SERPINH1, SLCO2A1, TP53INP1, CCN2, BUB1, GUSB, DNMT1, DST, LOXL2, ATP6V1A, ITGAM, BAG3, CD38, TPD52L1, USP18, BCL2L2, SLC5A5, SULT1A1, PON1, G6PD,
AFP, PPIF, OLFML3, TNFAIP8, IER5, FMO2, APOE, DNAJA1, CTSH, IGFBP7, PLSCR1, MDK, KIF20A, DHCR24, TCF21, CD2AP, PRKAG2, SLC22A2, MTUS1, GRB10, ELF3, ANXA3, BCHE, LEP, CDC25B,
PDXK, ENC1, PLK2, CDCA2, SPAG5, ISG20, TMEM97, MMP13, HDAC1, XPC, ENPP2, KYNU, TNFRSF19, MARS1, AKR1B1, BTG1, LIF, AKR7A3, HMGB2, GSN, NRAS, UBE2I, MX1, MAGEA6, G0S2,
HBB, EOMES, KRAS, LCN2, AP1S2, NEAT1, MLLT3, CIDEB, KDM4B, TSC2, CPE, ANGPT1, NDC80, MAPKAPK2, PSAP, CD69, C1QA, ADD3, NOX4, NR1H3, MFN2, SEPHS1, UGT1A6, CDK4, DUSP10,
IL3, SLC10A1, SLC25A4, NOS3, LMNA, SCARB1, SYNCRIP, MFGE8, NOL3, CD47, LHX2, ABCB6, REV3L, PKIA, AURKA, TAFA5, BCL3, RELN, MXD1, HSPE1, RUNX1, FABP4, UCP2, PGK1, INPP1,
PELO, NR5A2, PPP1R12A, PAX6, CYP2A6, RPS6KB1, SQSTM1, FOSL1, GCH1, NRG1, SOCS1, CD81, FLT1, SLC16A1, PFKP, LIG1, RRAD, KLK3, HMGCS2, GNAS, TRIB1, PPP1R2, ADAMTS9, OAT, CEACAM1,
ARL4C, CCN4, REL, CYP3A7, LEF1, TTK, NAT2, SULT2A1, FANCC, CRABP1, RGS10, APOBEC3C, LPIN1, ITGAV, CISH, EGR3, TMC6, NUDT15, ALCAM, LAMC2, SLC2A2, F2, WNT4, FEN1, HMGN3,
MACF1, GPR137B, PTX3, HELLS, CKM, PDGFA, CREBBP, SORBS2, SLC31A1, SLC47A1, EDN2, CENPU, FNDC3B, TIPIN, NUDT4, ARHGEF3, IRF7, MYO6, GABARAPL1, ACSL3, MT1A, ALOX5, KIF9, NFKBIZ, NREP,
WT1, ASPM, LGALS3, ADRB2, KLF2, AOX1, HSPA9, FBN1, COL18A1, SFN, MYCN, ADA, TGFBR2, FUBP1, ARRDC2, DUSP14, CCNF, MSH6, GRIN1, TNFSF11, CD40, RUNX2, COX6A2, CD52, LIMA1,
PPM1A, UBC, TKT, CBR3, PRKCA, EREG, TIMP3, TUBB3, EIF2A, CCR5, RBM34, PSIP1, DKK3, KCNK1, TCF3, OXCT1, CGREF1, PELI1, ITGB1, FBXO32, SMAD3, CREB1, NBL1, XRCC6, UBE2L6,
STX3, NME1, ABHD2, NFE2L1, IL17RB, APEX1, ID3, MAP3K1, CENPF, WRN, CTTN, CDKN2D, CAVIN3, FZD1, FNBP1, RBBP8, XRCC1, KLF5, STC2, TOP1, CHUK, ACACA, UGDH, TAT, MT1X,
SP3, RUNX3, IL16, EIF3A, DNMT3B, MAP2K2, RGS13, GAPDH, CYP11A1, ISLR, IGSF11, IL15RA, FANCI, AGRN, DHRS2, E2F3, HPRT1, ITGA3, ATP7B, NASP, RAB14, FOSL2, ST3GAL5, DUSP5, BCL2A1,
ANGPTL4, ALOX12, MKNK2, SPSB1, CDK7, MASP1, CSF3, CKS2, IRS2, SNAPC1, CYP4F3, CHST11, FMN2, CDCA7, ANK3, CLCN3, ARHGDIB, GM2A, MGST1, PHGDH, SLC30A1, GSTO1, GJB1, STOM, SLIT2,
DBN1, COL4A2, MCM4, ERN1, NCF2, CSF1, VDAC1, LILRB3, TFRC, PDK1, PDCD4, LTF, AZIN1, GLDC, EMP3, FSTL1, CHAF1A, MAP3K6, RBPMS, ALDH3A1, HSD17B4, DNAJB4, RAD51C, COL12A1, ILK,
PDPK1, ATP1B1, FABP3, ALPL, PIM1, PSMD12, ANP32A, PTPRD, ADIPOQ, CDKN2B, CRYAB, SNCA, CXCR6, MED1, RAMP1, PIGA, TMEM47, BAMBI, NOCT, SPON2, PBX3, MAPRE3, ENPP1, HLA-DRA, TFF1,
IHH, SMC4, TPD52, SIK1, CSRP3, PLAUR, HDAC9, CSRNP2, ITGB6, KIF15, E2F2, ZBTB16, GINS2, TIA1, TH, IGFBP1, FADS2, OGT, SLC7A2, H1-0, PA2G4, SMAD2, NTRK2, MPC2, SCRN1,
DOK4, NTN4, BIRC6, HES1, CREM, ELOVL6, FDXR, ABCC11, NFATC1, MUCL1, ZNF552, CCDC186, LHB, ERCC1, PLIN2, SLC16A6, MT1G, RBBP4, MBD4, METRN, ARHGAP24, MGP, IL7, TFF3, LUM,
FBLN1, NINJ1, CPS1, IGF2R, SFRP2, CALB1, CLIC4, TFDP1, FBXO5, ACTG2, WIPI1, PPP1R15B, MIR22HG, HPGD, MCAM, CYP27B1, PSRC1, FOXA2, HHEX, PTPRF, SLC40A1, EIF2S1, GRIN2A, GSS, SLC22A1,
YES1, PLTP, GSTA2, RSAD2, ELN, CDH2, NCAPG, MALAT1, LARP6, MBNL3, MLH1, EEF2, DVL1, SMOX, RRAGC, CBR1, SLC39A8, ATR, PRKCD, TUBB2A, GPER1, IDI1, AURKB, FMO1, RGL1,
LIMK2, UAP1, RRAGD, BBS4, TBL1X, AGTPBP1, PLEKHO1, PTPN11, STAT6, PAPSS2, ZMAT3, NFIA, MVP, NHERF1, TACC3, KRT17, AQP3, NR4A2, PDIA3, FGF5, SCHIP1, HNRNPD, MR1, TRIM22, ETV6,
RASSF2, RFTN1, SLC16A2, MED13L, RNF19B, ALAS2, GRIA3, MGST2, SERPINE2, CXCL14, IFNGR1, ESR2, ALAD, SLC22A6, FGFR2, GABRB3, THY1, SLC29A3, ALDH1A3, SLPI, GSTK1, SATB1, FOXN3, THNSL2, NPHS2,
RGS17, DNAJB5, CREB5, SQLE, ECHS1, LIFR, RBL1, AHR, S100A11, PDK4, RXRA, KDR, PF4, PHLDA2, PAIP1, TCF7, KLHL24, TUBB6, MCM10, VASN, RCAN1, ZMIZ1, CCL7, GPM6B, CENPA,
VASP, EDNRA, FLRT2, UQCRFS1, DUSP3, MACROD1, ZMYND8, MYBBP1A, LDLR, EIF4EBP2, DRAM1, TRIO, FOXC1, IDH2, ECI1, CDK6, ETS2, SDC2, MFN1, COL2A1, NDUFS8, E2F5, CDK2AP2, MATN2, LTBP4,
MAFB, VCL, CEBPD, SYP, RORA, TGIF1, MPZL1, SCN8A, AKT3, PCYOX1, SLC31A2, RTKN, FGF1, RPA3, ITPKA, LPP, MAFF, CARD10, CRP, BRAF, CD40LG, CLDN4, ACTA1, CAPN1, PROM1,
SCN1A, MAP3K12, LGALS7, SLBP, ACVR1C, NRIP1, LIMCH1, CTBP2, RAD51AP1, HDAC6, SPTBN1, ARHGEF2, TJP3, WNK1, TENT5A, FOLR1, GNAI3, GAS2, GATA6, SGCE, PIR, FOXM1, ZFAND2A, DMD, RBP4,
MAF, NMT2, IFI6, MLLT11, SMPDL3A, BMI1, FAM107A, SRPK2, TPP2, LYZ, ANK2, TSHZ1, LGR4, SELL, CFD, EIF5, FKBP4, GBP2, RGS4, PBK, CYBA, FCGR2B, SLC12A2, INA, ANKRD10,
HINT1, DAP3, CSTA, TRIM24, RAB8B, PTPRE, AVPI1, GALM, CTNNAL1, KRT23, SMOC2, MYOF, RRM1, AQP9, HMMR, TCF4, SOX4, CST3, HHAT, CXCL2
